Organism: Mus musculus
Source: Enrichr library MGI Mammalian Phenotype 2017
Set type: genes associated with a phenotype

Genes (49):
Loricrin, Abca12, Ahr, Alox12b, Atp7a, Calcrl, Camk2a, Col17a1, Col5a1, Cst6, Cyp7a1, Dgat1, Diaph1, Dpt, Dsg4, Elovl4, Fas, Fbn1, Gba1, Gja1, Gsdma3, Hoxb8, Hr, Itga6, Itgb2,
Itgb4, Kl, Lactb2, Lbr, Lrig1, Lsr, Lum, Nfkb1, Nfkbia, Nfkbiz, Nsdhl, Ptpn6, RHCE, Rxra, Ryr1, Scd1, Slc27a4, Snap25, Srebf2, Tcrd, Tmem79, TP63, Tph2, Twf1

Set: MP:0001191 abnormal skin condition
